# Diabetes, Deafness, Developmental Delay, and Short Stature Syndrome

Organism: Rattus norvegicus
Source: Rat Genome Database disease ontology annotations
Evidence codes: ISO sequence orthology

A disease characterized by childhood-onset autoantibody-negative diabetes mellitus and bilateral sensorineural deafness, as well as short stature, microcephaly, and developmental delay. Caused by homozygous mutation in the MANF gene on chromosome 3p21.

Genes annotated directly (1):
- Manf (mesencephalic astrocyte-derived neurotrophic factor): ISO from OMIM; ISO from ClinVar PMID:25741868

Identifier: DOID:9008819
Synonyms: DDDS
Parent terms: is a sensorineural hearing loss; is a microcephaly; is a Dwarfism; is a Developmental Disabilities; is a diabetes mellitus
